Cancer cell, Brain, Brain Cancer
Homo sapiens, CellMarker 2.0

Cell Ontology: CL:0001064
Papers: Novel nanohydrogel of hyaluronic acid loaded with quercetin alone and in combination with temozolomide as new therapeutic tool, CD44 targeted based, of glioblastoma multiforme. Journal of cellular physiology 2017 (PMID 29030990)
Tissue: Brain
Condition: Brain Cancer

Marker genes (1):
- CD44 (CD44 molecule (IN blood group)): experiment (PMID 29030990)
